Organism: Mus musculus
Source: miEAA, miRTarBase mature

microRNAs (3):
- mmu-miR-22-3p
- mmu-miR-3966
- mmu-miR-692

microRNA set: Styx
